# glycosylceramide metabolic process

Organism: Homo sapiens
Source: miEAA, miRPathDB GO Biological process mature

microRNAs (1):
- hsa-miR-191-5p
